Organism: Caenorhabditis elegans
Source: Gene Ontology annotations
Aspect: molecular function
Evidence codes: IBA biological aspect of ancestor; IEA electronic annotation

Genes annotated directly (4):
- brf-1 (B-related factor 1): enables, IEA
- btf-1 (BTAF (TBP-associated factor) homolog): enables, IEA
- taf-1 (Bromo domain-containing protein;Transcription initiation factor TFIID subunit 1): enables, IEA; IBA
- ttb-1 (Transcription initiation factor IIB): enables, IEA; IBA

Genes annotated directly: enables, IBA (4):
B0336.13, dro-1, gtf-2A2, taf-12

GO term: TBP-class protein binding
Binding to a member of the class of TATA-binding proteins (TBP), including any of the TBP-related factors (TRFs).
Identifier: GO:0017025
Parent terms: is a general transcription initiation factor binding
